dermatitis and eczema
Homo sapiens, Harmonizome dataset GAD Gene-Disease Associations

disease cluster belonging to disease group immune (Genetic Association Database)

Set type: disease
Association: gene-disease associations curated from genetic association studies
Measurement: genetic association by data aggregation from genome-wide association and other genetic association studies

Genes (10):
ST2, CSF2, IL16, IL1B, NLRC4, SOD2, TNF, KLK7, IL5, CD14
